Organism: Homo sapiens
Source: Gene Ontology annotations
Aspect: cellular component
Evidence codes: IDA direct assay; IEA electronic annotation

Genes annotated directly (2):
- PYCARD (PYD and CARD domain containing): part of, IDA PMID:30674671; IDA PMID:34678144; IEA
- NLRP6 (NLR family pyrin domain containing 6): part of, IDA PMID:30674671; IDA PMID:31932628; IDA PMID:34678144; IEA

GO term: NLRP6 inflammasome complex
An inflammasome complex that consists of NLRP6, PYCARD/ASC and caspase-1 or caspase-4/caspase-11.
Identifier: GO:0140738
Parent terms: is a canonical inflammasome complex
